Organism: Arabidopsis thaliana
Source: Gene Ontology annotations
Aspect: biological process
Evidence codes: IBA biological aspect of ancestor; IMP mutant phenotype

Genes annotated directly (2):
- GRP20 (glycine-rich protein 20): involved in, IMP PMID:38195906
- AT1G60200 (splicing factor PWI domain-containing protein / RNA recognition motif (RRM)-containing protein): acts upstream of or within, IMP PMID:26404089 | involved in, IBA

Genes annotated directly: involved in, IBA (7):
AT1G09660, AT2G38610, AT3G08620, AT4G11970, AT4G26480, AT5G56140, CPSF30

Further genes annotated to more specific terms (33):
- AT1G55928 (nuclear speckle splicing regulatory-like protein (DUF2040))
- AT2G27280 (coiled-coil protein (DUF2040))
- AT2G27285 (nuclear speckle splicing regulatory-like protein (DUF2040))
- AT3G09160 (RNA-binding (RRM/RBD/RNP motifs) family protein)
- AT4G21660 (proline-rich spliceosome-associated (PSP) family protein)
- AT5G05430 (RNA-binding protein)
- AT5G05720 (RNA-binding (RRM/RBD/RNP motifs) family protein)
- AtRZ-1b (RNA-binding (RRM/RBD/RNP motifs) family protein with retrovirus zinc finger-like domain-containing protein)
- AtRZ-1c (RNA-binding (RRM/RBD/RNP motifs) family protein with retrovirus zinc finger-like domain-containing protein)
- FIP37 (FKBP12 interacting protein 37)
- PTB1 (polypyrimidine tract-binding protein 1)
- PTB2 (polypyrimidine tract-binding protein 2)
- RS2Z32 (RNA-binding (RRM/RBD/RNP motifs) family protein with retrovirus zinc finger-like domain-containing protein)
- RS2Z33 (arginine/serine-rich zinc knuckle-containing protein 33)
- RS31 (RNA-binding (RRM/RBD/RNP motifs) family protein)
- RS31a (RNA-binding (RRM/RBD/RNP motifs) family protein)
- RS40 (arginine/serine-rich splicing factor 35)
- RS41 (RNA-binding (RRM/RBD/RNP motifs) family protein)
- RSZ21 (RS-containing zinc finger protein 21)
- RSZ22 (serine/arginine-rich 22)
- RSZ22a (RNA recognition motif and CCHC-type zinc finger domains containing protein)
- SC35 (serine/arginine-rich splicing factor-like protein, putative)
- SCL28 (SC35-like splicing factor 28)
- SCL30 (SC35-like splicing factor 30)
- SCL30A (SC35-like splicing factor 30A)
- SCL33 (SC35-like splicing factor 33)
- SE (C2H2 zinc-finger protein SERRATE (SE))
- SIC (hydroxyproline-rich glycoprotein family protein)
- SR30 (SERINE-ARGININE PROTEIN 30)
- SR34 (RNA-binding (RRM/RBD/RNP motifs) family protein)
- SR34a (SER/ARG-rich protein 34A)
- SR34b (RNA-binding (RRM/RBD/RNP motifs) family protein)
- SR45 (arginine/serine-rich 45)

GO term: regulation of mRNA splicing, via spliceosome
Any process that modulates the frequency, rate or extent of mRNA splicing via a spliceosomal mechanism.
Identifier: GO:0048024
Synonyms: regulation of nuclear mRNA splicing, via spliceosome
Parent terms: is a regulation of RNA splicing; is a regulation of mRNA processing
Regulates: regulates mRNA splicing, via spliceosome
Child terms with annotated genes: regulation of alternative mRNA splicing, via spliceosome (31); positive regulation of mRNA splicing, via spliceosome (2)
